Organism: Homo sapiens
Source: miEAA, GO Annotations indirect mature

microRNAs (282):
hsa-miR-6799-5p, hsa-miR-6791-3p, hsa-miR-1273h-5p, hsa-miR-3975, hsa-miR-1305, hsa-miR-93-5p, hsa-miR-29b-3p, hsa-miR-4642, hsa-miR-200c-3p, hsa-miR-548j-5p, hsa-miR-6089, hsa-miR-548a-5p, hsa-miR-103a-2-5p, hsa-miR-3188, hsa-miR-548au-5p, hsa-miR-585-5p, hsa-miR-132-3p, hsa-let-7b-3p, hsa-miR-4722-5p, hsa-miR-6883-5p, hsa-miR-142-5p, hsa-miR-548ak, hsa-miR-4735-5p, hsa-miR-3165, hsa-miR-302c-5p,
hsa-miR-548c-5p, hsa-miR-548bb-5p, hsa-miR-548ab, hsa-miR-6864-3p, hsa-miR-616-5p, hsa-miR-766-3p, hsa-miR-548d-5p, hsa-miR-372-5p, hsa-miR-3120-5p, hsa-miR-133b, hsa-miR-133a-3p, hsa-miR-519b-3p, hsa-let-7f-1-3p, hsa-miR-548h-5p, hsa-miR-4793-3p, hsa-miR-5589-3p, hsa-let-7a-3p, hsa-miR-8059, hsa-miR-4263, hsa-miR-106a-5p, hsa-miR-6894-5p, hsa-miR-4275, hsa-miR-496, hsa-miR-10a-3p, hsa-miR-30a-3p,
hsa-miR-548g-5p, hsa-miR-4310, hsa-miR-186-3p, hsa-miR-4728-5p, hsa-miR-603, hsa-miR-5586-3p, hsa-miR-548as-5p, hsa-miR-6787-3p, hsa-miR-6844, hsa-miR-3690, hsa-miR-656-3p, hsa-miR-6736-5p, hsa-miR-1225-3p, hsa-miR-24-3p, hsa-miR-6504-3p, hsa-miR-4736, hsa-miR-519d-3p, hsa-miR-3938, hsa-miR-4798-3p, hsa-miR-192-5p, hsa-miR-6888-3p, hsa-miR-548ad-5p, hsa-miR-548aw, hsa-miR-203a-3p, hsa-miR-6779-5p,
hsa-miR-4666a-3p, hsa-miR-30c-1-3p, hsa-miR-4797-5p, hsa-miR-887-5p, hsa-miR-335-5p, hsa-miR-571, hsa-miR-4528, hsa-miR-508-5p, hsa-miR-7106-5p, hsa-miR-3977, hsa-miR-300, hsa-miR-6512-3p, hsa-miR-29c-3p, hsa-miR-3923, hsa-miR-6808-5p, hsa-miR-371a-5p, hsa-miR-5584-5p, hsa-miR-200b-3p, hsa-miR-526b-3p, hsa-miR-759, hsa-miR-6513-5p, hsa-miR-150-5p, hsa-miR-5002-3p, hsa-miR-92a-3p, hsa-miR-8485,
hsa-miR-5195-3p, hsa-miR-19a-3p, hsa-miR-4254, hsa-miR-6822-5p, hsa-miR-100-3p, hsa-miR-1248, hsa-miR-3124-3p, hsa-miR-4433a-3p, hsa-miR-454-5p, hsa-miR-6765-5p, hsa-miR-6893-5p, hsa-miR-6807-5p, hsa-miR-194-5p, hsa-miR-124-3p, hsa-miR-6501-3p, hsa-miR-548o-5p, hsa-miR-940, hsa-miR-450a-1-3p, hsa-miR-130b-3p, hsa-miR-135a-3p, hsa-miR-6868-3p, hsa-miR-1236-5p, hsa-miR-4524a-5p, hsa-miR-5694, hsa-miR-130a-3p,
hsa-miR-1262, hsa-miR-4778-3p, hsa-miR-4659a-3p, hsa-miR-6510-3p, hsa-miR-335-3p, hsa-miR-624-5p, hsa-miR-548av-5p, hsa-miR-2467-5p, hsa-miR-29a-3p, hsa-miR-3689b-3p, hsa-miR-3913-5p, hsa-miR-3680-5p, hsa-miR-4252, hsa-miR-1304-5p, hsa-miR-3143, hsa-miR-769-5p, hsa-miR-532-3p, hsa-miR-6720-5p, hsa-miR-2116-3p, hsa-miR-3122, hsa-miR-3689a-3p, hsa-miR-301b-3p, hsa-miR-4524b-5p, hsa-miR-548az-5p, hsa-miR-323a-3p,
hsa-miR-200a-3p, hsa-miR-4719, hsa-miR-3665, hsa-miR-576-5p, hsa-miR-34a-5p, hsa-miR-6794-3p, hsa-miR-4639-3p, hsa-miR-145-5p, hsa-miR-3929, hsa-miR-6750-5p, hsa-miR-9500, hsa-miR-5590-3p, hsa-miR-4713-5p, hsa-miR-5587-5p, hsa-miR-6716-5p, hsa-miR-20b-5p, hsa-miR-5008-5p, hsa-miR-4674, hsa-miR-4522, hsa-miR-8065, hsa-miR-454-3p, hsa-miR-374b-3p, hsa-miR-873-3p, hsa-miR-548ae-5p, hsa-miR-6840-3p,
hsa-miR-6829-3p, hsa-miR-6740-5p, hsa-miR-215-5p, hsa-miR-27a-5p, hsa-miR-6883-3p, hsa-miR-4715-5p, hsa-miR-4659b-3p, hsa-miR-98-3p, hsa-miR-6778-3p, hsa-miR-519a-3p, hsa-miR-6715b-3p, hsa-miR-223-5p, hsa-miR-6805-3p, hsa-miR-6780a-5p, hsa-miR-4649-3p, hsa-miR-6715a-3p, hsa-miR-4478, hsa-miR-665, hsa-miR-6747-3p, hsa-miR-106b-5p, hsa-miR-513b-5p, hsa-miR-301a-3p, hsa-miR-6081, hsa-miR-30d-3p, hsa-miR-548aj-5p,
hsa-miR-298, hsa-miR-7703, hsa-miR-548t-5p, hsa-miR-3666, hsa-miR-4433b-3p, hsa-miR-7160-5p, hsa-miR-548aq-5p, hsa-miR-3692-3p, hsa-miR-6776-5p, hsa-miR-3672, hsa-miR-219a-1-3p, hsa-miR-6867-3p, hsa-miR-6836-3p, hsa-miR-6884-5p, hsa-miR-1179, hsa-miR-30e-3p, hsa-miR-125a-3p, hsa-miR-4786-5p, hsa-miR-6785-5p, hsa-miR-3664-5p, hsa-miR-19b-3p, hsa-miR-30c-2-3p, hsa-miR-511-3p, hsa-miR-501-5p, hsa-miR-6742-3p,
hsa-miR-548am-5p, hsa-miR-1-3p, hsa-miR-548ay-5p, hsa-miR-599, hsa-miR-548x-5p, hsa-miR-6849-3p, hsa-miR-4295, hsa-miR-5691, hsa-miR-6788-5p, hsa-miR-381-3p, hsa-miR-1468-3p, hsa-miR-4471, hsa-miR-3689c, hsa-miR-30b-3p, hsa-miR-8054, hsa-miR-548ap-5p, hsa-miR-6885-3p, hsa-miR-7977, hsa-miR-17-5p, hsa-miR-5682, hsa-miR-661, hsa-miR-16-5p, hsa-miR-20a-5p, hsa-miR-1237-3p, hsa-miR-149-3p,
hsa-miR-6845-3p, hsa-miR-500b-5p, hsa-miR-548i, hsa-miR-383-3p, hsa-miR-548w, hsa-miR-181a-5p, hsa-miR-302f, hsa-miR-1827, hsa-miR-629-3p, hsa-miR-3161, hsa-miR-548y, hsa-miR-548b-5p, hsa-miR-548f-5p, hsa-miR-485-5p, hsa-miR-373-5p, hsa-miR-542-3p, hsa-miR-559, hsa-miR-371b-5p, hsa-miR-3663-3p, hsa-miR-362-5p, hsa-miR-4717-3p, hsa-miR-548k, hsa-miR-4701-3p, hsa-miR-1233-3p, hsa-miR-548ar-5p,
hsa-miR-548l, hsa-miR-7157-5p, hsa-miR-4799-5p, hsa-miR-98-5p, hsa-miR-519c-3p, hsa-miR-4437, hsa-miR-4704-3p

microRNA set: transmembrane receptor protein tyrosine kinase activator activity (GO:0030297)
